Organism: Candida tropicalis MYA-3404
Source: Gene Ontology annotations
Aspect: biological process
Evidence codes: IEA electronic annotation

Genes annotated directly (1):
- GLE1 (nucleoporin): acts upstream of or within, IEA

GO term: poly(A)+ mRNA export from nucleus
The directed movement of poly(A)+ mRNA out of the nucleus into the cytoplasm.
Identifier: GO:0016973
Synonyms: poly(A) mRNA export from nucleus; poly(A)+ mRNA export from cell nucleus; poly(A)+ mRNA export out of nucleus; poly(A)+ mRNA transport from nucleus to cytoplasm; poly(A)+ mRNA-nucleus export
Parent terms: is a mRNA export from nucleus
